Organism: Homo sapiens
Source: GeneSigDB
Tissue: Breast
Study organism: Human
Platform: affy_HG-U95Av2
Source paper: PMID 12907009, SuppTable1

Genes (89):
FUS, CBX6, SMN1, TRAK2, FBL, EMP3, CTNNA1, SRSF4, ABL1, WDR45B, DDX19A, CLK2, FAM168B, DICER1, ATP6V0D1, SLC25A10, AC010627.1, SPC25, GNB2, PCBP1, VAPB, LYST, LSM7, FLII, LOXL1,
EP400, HSD17B4, PPP2R1A, CTBP1, RALY, STXBP2, SDF2, RABAC1, TLE5, ERGIC3, DDOST, ZBTB20, CLPTM1, PDLIM5, FARSA, SAFB2, MUC1, PGAP2, ZNHIT1, FCGRT, PRKDC, DDB1, NDUFS7, SIKE1, ZNF3,
ATP5F1A, GPX4, TFAP4, CRABP1, RAP1GDS1, ACTR2, ALAS1, SLC25A1, RAB31, BRD2, UBE2M, EOLA2, P4HB, CYBA, SDC4, PRIM2, GRN, EIF5B, MRPS12, TNPO1, DRAP1, BAX, CUL1, DDX23, LIMK2,
CLTB, FIBP, VWF, EIF2AK2, EIF4A1, AK4P3, AP2S1, SGSH, RBPMS, RER1, FBXL14, MGST3, SAMM50, UBE2S

Signature: Breast_Chang03_92genes
Differential patterns of expression of 92 genes correlated with docetaxel response in breast cancer (p=0ú001). 
